Organism: Mus musculus
Source: Alliance of Genome Resources disease annotations
Evidence codes: IEA electronic annotation

Associated genes (37):
- Casp3 (caspase 3): marker via orthology, IEA based on Casp3 (Rno)
- Ugt1a1 (UDP glucuronosyltransferase 1 family, polypeptide A1): marker via orthology, IEA based on Ugt1a1 (Rno)
- Bdh1 (3-hydroxybutyrate dehydrogenase, type 1): marker via orthology, IEA based on Bdh1 (Rno)
- Ucp3 (uncoupling protein 3 (mitochondrial, proton carrier)): marker via orthology, IEA based on Ucp3 (Rno)
- Gpx1 (glutathione peroxidase 1): implicated via orthology, IEA based on Gpx1 (Rno)
- H2-Ab1 (histocompatibility 2, class II antigen A, beta 1): implicated via orthology, IEA based on HLA-DQB1 (Hsa)
- Anxa2 (annexin A2): marker via orthology, IEA based on Anxa2 (Rno)
- Anxa5 (annexin A5): marker via orthology, IEA based on Anxa5 (Rno)
- Apoa2 (apolipoprotein A-II): marker via orthology, IEA based on Apoa2 (Rno)
- Igf1r (insulin-like growth factor I receptor): marker via orthology, IEA based on Igf1r (Rno)
- Stk11 (serine/threonine kinase 11): marker via orthology, IEA based on Stk11 (Rno)
- Il10 (interleukin 10): marker via orthology, IEA based on Il10 (Rno)
- Anxa1 (annexin A1): marker via orthology, IEA based on Anxa1 (Rno)
- Csl (citrate synthase like): implicated via orthology, IEA based on Cs (Rno)
- Mthfr (methylenetetrahydrofolate reductase): marker via orthology, IEA based on Mthfr (Rno)
- Pcsk1 (proprotein convertase subtilisin/kexin type 1): marker via orthology, IEA based on Pcsk1 (Rno)
- Serpine1 (serine (or cysteine) peptidase inhibitor, clade E, member 1): marker via orthology, IEA based on SERPINE1 (Hsa)
- Serpina7 (serine (or cysteine) peptidase inhibitor, clade A (alpha-1 antiproteinase, antitrypsin), member 7): marker via orthology, IEA based on Serpina7 (Rno)
- Ppargc1a (peroxisome proliferative activated receptor, gamma, coactivator 1 alpha): marker via orthology, IEA based on Ppargc1a (Rno)
- Hmox1 (heme oxygenase 1): marker via orthology, IEA based on Hmox1 (Rno)
- Apoa1 (apolipoprotein A-I): implicated via orthology, IEA based on Apoa1 (Rno)
- Apoc3 (apolipoprotein C-III): implicated via orthology, IEA based on Apoc3 (Rno)
- Tshr (thyroid stimulating hormone receptor): implicated via orthology, IEA based on tshr (Dre)
- Cab39 (calcium binding protein 39): marker via orthology, IEA based on Cab39 (Rno)
- Nr1d1 (nuclear receptor subfamily 1, group D, member 1): marker via orthology, IEA based on Nr1d1 (Rno)
- Adipoq (adiponectin, C1Q and collagen domain containing): marker via orthology, IEA based on Adipoq (Rno)
- Sod1 (superoxide dismutase 1, soluble): implicated via orthology, IEA based on Sod1 (Rno)
- Cat (catalase): marker via orthology, IEA based on Cat (Rno)
- Slc34a1 (solute carrier family 34 (sodium phosphate), member 1): marker via orthology, IEA based on Slc34a1 (Rno)
- Cs (citrate synthase): implicated via orthology, IEA based on Cs (Rno)
- Mcm7 (minichromosome maintenance complex component 7): marker via orthology, IEA based on Mcm7 (Rno)
- Slc9a1 (solute carrier family 9 (sodium/hydrogen exchanger), member 1): marker via orthology, IEA based on Slc9a1 (Rno)
- Ctsl (cathepsin L): marker via orthology, IEA based on Ctsl (Rno)
- Cp (ceruloplasmin): marker via orthology, IEA based on Cp (Rno)
- Vim (vimentin): marker via orthology, IEA based on Vim (Rno)
- Mb (myoglobin): marker via orthology, IEA based on Mb (Rno)
- Gsr (glutathione reductase): marker via orthology, IEA based on Gsr (Rno)

Further genes annotated to more specific terms (66):
- Fas (Fas cell surface death receptor)
- Kif1a (kinesin family member 1A)
- Vdr (vitamin D (1,25-dihydroxyvitamin D3) receptor)
- Ptpn22 (protein tyrosine phosphatase, non-receptor type 22 (lymphoid))
- Il2 (interleukin 2)
- C4a (complement C4A)
- H2-Eb2 (histocompatibility 2, class II antigen E beta2)
- H2-T23 (histocompatibility 2, T region locus 23)
- Icam1 (intercellular adhesion molecule 1)
- Gstp3 (glutathione S-transferase pi 3)
- Il6 (interleukin 6)
- Il23r (interleukin 23 receptor)
- H2-Q10 (histocompatibility 2, Q region locus 10)
- H2-Q8 (histocompatibility 2, Q region locus 8)
- H2-M10.2 (histocompatibility 2, M region locus 10.2)
- Ccl2 (C-C motif chemokine ligand 2)
- Lta (lymphotoxin A)
- Trp53 (transformation related protein 53)
- H2-M10.1 (histocompatibility 2, M region locus 10.1)
- Ifng (interferon gamma)
- H2-Aa (histocompatibility 2, class II antigen A, alpha)
- H2-Eb1 (histocompatibility 2, class II antigen E beta)
- C4b (complement C4B)
- Il17a (interleukin 17A)
- Il1a (interleukin 1 alpha)
- Il6ra (interleukin 6 receptor, alpha)
- Il1rn (interleukin 1 receptor antagonist)
- Il1b (interleukin 1 beta)
- H2-L (histocompatibility 2, D region locus L)
- Tnf (tumor necrosis factor)
- H2-M10.4 (histocompatibility 2, M region locus 10.4)
- H2-Q6 (histocompatibility 2, Q region locus 6)
- H2-Q7 (histocompatibility 2, Q region locus 7)
- Dnmt1 (DNA methyltransferase 1)
- H2-Q1 (histocompatibility 2, Q region locus 1)
- H2-D1 (histocompatibility 2, D region locus 1)
- H2-M3 (histocompatibility 2, M region locus 3)
- Cd40 (CD40 antigen)
- Cyp1a1 (cytochrome P450, family 1, subfamily a, polypeptide 1)
- Gc (vitamin D binding protein)
- Cd40lg (CD40 ligand)
- H2-K1 (histocompatibility 2, K1, K region)
- Ogg1 (8-oxoguanine DNA-glycosylase 1)
- Slc25a16 (solute carrier family 25 (mitochondrial carrier, Graves disease autoantigen), member 16)
- Gstp2 (glutathione S-transferase, pi 2)
- Igf1 (insulin-like growth factor 1)
- Esr2 (estrogen receptor 2 (beta))
- H2-Q4 (histocompatibility 2, Q region locus 4)
- Tg (thyroglobulin)
- H2-M2 (histocompatibility 2, M region locus 2)
- Gstp1 (glutathione S-transferase, pi 1)
- Ccl12 (C-C motif chemokine ligand 12)
- Il3 (interleukin 3)
- Il13 (interleukin 13)
- Itgb3 (integrin beta 3)
- Vegfa (vascular endothelial growth factor A)
- Thrb (thyroid hormone receptor beta)
- Btnl2 (butyrophilin-like 2)
- Il18 (interleukin 18)
- Fkbp1b (FK506 binding protein 1b)
- Ctla4 (cytotoxic T-lymphocyte-associated protein 4)
- H2-Q2 (histocompatibility 2, Q region locus 2)
- mt-Cytb (cytochrome b, mitochondrial)
- Pparg (peroxisome proliferator activated receptor gamma)
- Ca1 (carbonic anhydrase 1)
- Adrb2 (adrenergic receptor, beta 2)

Disease: hyperthyroidism
A thyroid gland disease that involves an over production of thyroid hormone.
Identifier: DOID:7998
Synonyms: hyperthyroid; overactive thyroid; primary hyperthyroidism
Parent terms: is a thyroid gland disease
Child terms with annotated genes: nonautoimmune hyperthyroidism (1); familial gestational hyperthyroidism (1); selective pituitary thyroid hormone resistance (1); Graves' disease (72); thyrotoxicosis (2)
